Organism: Dictyostelium discoideum
Source: Gene Ontology annotations
Aspect: molecular function
Evidence codes: IBA biological aspect of ancestor

Genes annotated directly (2):
- DDB_G0285577 (hypothetical protein): enables, IBA
- DDB_G0293042 (hypothetical protein): enables, IBA

GO term: tRNA (L-threonylcarbamoyladenosine(37)-C2) methyltransferase activity
Catalysis of the reaction: S-adenosyl-L-methionine + tRNA containing N6-threonylcarbamoyladenosine at position 37 = S-adenosyl-L-homocysteine + tRNA containing N6-methylthreonylcarbamoyladenosine at position 37.
Identifier: GO:0089715
Synonyms: tRNA (L-threonylcarbamoyladenosine(37)-C(2)) methyltransferase activity; tRNA (L-threonylcarbamoyladenosine37-C2-) methyltransferase activity; tRNA m6t6A37 methyltransferase activity
Parent terms: is a tRNA (adenine) methyltransferase activity
